PRR4
Homo sapiens, miEAA, miRTarBase mature

microRNAs (2):
- hsa-miR-26b-5p
- hsa-miR-181a-5p
